Dipeptidyl peptidases iv (DPPIV)
Drosophila melanogaster, FlyBase gene groups

Identifier: FBgg0001535
Parent terms: subgroup of S9 serine peptidases (S9P)

Members (5):
ome, CG11034, Dpp10, CG3744, CG17684
